Organism: Homo sapiens
Source: Harmonizome
Disease- or phenotype-causing gene mutations for heritable human diseases or phenotypes curated from biomedical publications

## marshall-smith syndrome
A syndrome that is characterized by advanced bone age, failure to thrive, respiratory problems, dysmorphic facial features, and variable mental retardation. (Human Disease Ontology, DOID_0050858)
Genes: NFIX

## mental retardation, autosomal recessive, 6
Genes: GRIK2

## mental retardation, autosomal recessive 40
Genes: TAF2

## mental retardation, autosomal recessive 16
Genes: MRT16

## ?infantile liver failure syndrome 1
Genes: LARS1

## neuropathy, distal hereditary motor, type iia
Genes: HSPB8

## albinism, oculocutaneous, type iii
Genes: TYRP1

## ataxia, spastic, 5, autosomal recessive
Genes: AFG3L2

## leigh syndrome, due to cox deficiency
Genes: SURF1

## ichthyosis, congenital, autosomal recessive 2
Genes: ALOX12B

## gastrointestinal stromal tumor, somatic
Genes: PDGFRA

## thrombocytopenia 2
Genes: ANKRD26

## craniofacial-skeletal-dermatologic dysplasia
Genes: FGFR2

## atrial fibrillation, familial, 13
Genes: SCN1B

## [blood group, scianna system]
Genes: ERMAP

## exostoses, multiple, type 1
Genes: EXT1

## thyroid carcinoma, nonmedullary, 1
Genes: NMTC1

## polycystic kidney disease, infantile severe, with tuberous sclerosis
Genes: PKDTS

## cardiomyopathy, familial hypertrophic, 7
Genes: TNNI3

## hypotrichosis 9
Genes: HYPT9

## basal ganglia calcification, idiopathic, 1
Genes: SLC20A2

## ?myosclerosis, congenital
Genes: COL6A2

## bleeding disorder, platelet-type, 15
Genes: ACTN1

## {stature qtl 15}
Genes: STQTL15

## {long qt syndrome 2, acquired, susceptibility to}
Genes: KCNH2

## leber congenital amaurosis 9
Genes: NMNAT1

## {sarcoidosis, susceptibility to, 3}
Genes: SS3

## {hypospadias 4, x-linked, susceptibilty to}
Genes: HYSP4

## aphakia, congenital primary
OMIM mapping confirmed by DO. [SN]. (Human Disease Ontology, DOID_11367)
Genes: FOXE3

## pulmonary hypertension, familial primary, 1, with or without hht
Genes: BMPR2


Collection: OMIM Gene-Disease Associations
